Gene list: osteolytic defects of the phalanges of the hand
Species: Homo sapiens
Database: Harmonizome dataset HPO Gene-Disease Associations
Description: Dissolution or degeneration of bone tissue of the phalanges of the hand. (Human Phenotype Ontology, HP_0009771)
Link: http://compbio.charite.de/hpoweb/showterm?id=HP:0009771
Set type: phenotype
Association: gene-phenotype associations by mapping disease genes to disease phenotypes
Measurement: association by data aggregation

Genes (12):
- ATL3 (atlastin GTPase 3)
- BANF1 (barrier to autointegration nuclear assembly factor 1)
- COL3A1 (collagen type III alpha 1 chain)
- CTSC (cathepsin C)
- CTSK (cathepsin K)
- FLNA (filamin A)
- HPGD (15-hydroxyprostaglandin dehydrogenase)
- LMNA (lamin A/C)
- NOTCH2 (notch receptor 2)
- RETREG1 (reticulophagy regulator 1)
- WNK1 (WNK lysine deficient protein kinase 1)
- ZMPSTE24 (zinc metallopeptidase STE24)
